cecum epithelium
Mus musculus, Alliance of Genome Resources curated wild-type expression

Identifier: EMAPA:38291
Parent terms: part of midgut epithelium; part of cecum
Aspect: anatomical structure

Genes expressed here (6):
- Fgf9 (fibroblast growth factor 9): (TS22, RNA in situ) PMID:16308329; (TS21, RNA in situ) PMID:16308329; 1 more
- Fgfr1 (fibroblast growth factor receptor 1): (TS20, immunohistochemistry) PMID:16308329
- Fgfr2 (fibroblast growth factor receptor 2): (TS20, immunohistochemistry) PMID:16308329
- Krt19 (keratin 19): (TS28, knock-in reporter) PMID:11062258
- Shh (sonic hedgehog signaling molecule): (TS20, RNA in situ) PMID:16308329
- Slc1a4 (solute carrier family 1 (glutamate/neutral amino acid transporter), member 4): (TS28, immunohistochemistry) PMID:15631009
